# Human Inh L5-6 SST FBN2

Organism: Homo sapiens
Source: Enrichr library Allen Brain Atlas 10x scRNA 2021
Set type: marker genes of a cell type
Resource: https://portal.brain-map.org/

Up-regulated or higher (10):
- HPS3 (HPS3 biogenesis of lysosomal organelles complex 2 subunit 1)
- CCDC178 (coiled-coil domain containing 178)
- JUND (JunD proto-oncogene, AP-1 transcription factor subunit)
- IVNS1ABP (influenza virus NS1A binding protein)
- KLHL1 (kelch like family member 1)
- EEF1DP3 (eukaryotic translation elongation factor 1 delta pseudogene 3)
- USP11 (ubiquitin specific peptidase 11)
- CFAP20DC-AS1 (CFAP20DC antisense RNA 1)
- SMC2 (structural maintenance of chromosomes 2)
- STAT5B (signal transducer and activator of transcription 5B)

Down-regulated or lower (76):
PARP8 LOC729732 MTUS2 APBB2 ANKRD34C-AS1 HECW1 CSNK1A1 GRM7 TBL1XR1 DCLK2 CDK8 ASPH ADAM22 RBMS1 LCLAT1 PRKAA2 ADCY2 OSBP2 LINGO2 CLVS1 IQSEC3 GABRB2 SLCO3A1 NTRK3 NEK10
CDH18 RNF175 FAM168A ME3 GUCY1A2 PTPRE MRTFA BICDL1 FAM171B FUT9 GABRG2 ESRRG TPST1 GPM6B NR6A1 RIMBP2 LRRTM3 FAM135A AK5 MIPOL1 SRRM3 MIR124-1HG PGAP1 PRDM2 PLXNA4
DGKB PPM1H SHC3 CADM1 DPY19L2 LOC101928096 ZEB1 ZBTB16 ARHGAP12 DMD FAR2 CAP2 JAK1 ACACA DLGAP4 ABHD2 BMERB1 SHISA9 PTPRD TULP4 RGL1 RNF130 OPHN1 C1orf21 PRKCB
JAK2
